primary autosomal recessive microcephaly 5
Homo sapiens, Rat Genome Database disease ontology annotations

A primary autosomal recessive microcephaly that has material basis in homozygous or compound heterozygous mutation in the ASPM gene on chromosome 1q31.

Identifier: DOID:0070280
Synonyms: MCPH5
Parent terms: is a autosomal recessive primary microcephaly
Evidence codes: EXP inferred from experiment; IAGP association of genotype and phenotype; IMP mutant phenotype

Genes annotated directly (2):
- ASPM (assembly factor for spindle microtubules): EXP from CTD; IAGP from ClinVar; IAGP from OMIM; 18 more | susceptibility, IAGP PMID:16141009 | treatment, IMP PMID:20823249
- MFSD8 (major facilitator superfamily domain containing 8): IAGP from ClinVar PMID:25741868
